Phenotype: Increased circulating pyruvate concentration
Species: Homo sapiens
Database: Human Phenotype Ontology gene annotations
Description: The concentration of pyruvate in the blood circulation is above the upper limit of normal.
Identifier: HP:0003542
Synonyms: Increased serum pyruvate; Increased serum pyruvic acid
Parent terms: is a Abnormal circulating monocarboxylic acid concentration

Genes with this phenotype in their diseases (65):
- ACAT2 (acetyl-CoA acetyltransferase 2): acetyl-CoA acetyltransferase-2 deficiency (OMIM:614055)
- AIFM1 (apoptosis inducing factor mitochondria associated 1): Severe X-linked mitochondrial encephalomyopathy (ORPHA:238329, frequent); severe X-linked mitochondrial encephalomyopathy (OMIM:300816, 1/1)
- BCS1L (BCS1 ubiquinol-cytochrome c reductase complex chaperone): GRACILE syndrome (OMIM:603358)
- BOLA3 (bolA family member 3): Multiple mitochondrial dysfunctions syndrome type 2 (ORPHA:401874, occasional)
- COX10 (cytochrome c oxidase assembly factor heme A:farnesyltransferase COX10): mitochondrial complex IV deficiency, nuclear type 3 (OMIM:619046, 1/2)
- COX16 (cytochrome c oxidase assembly factor COX16): mitochondrial complex IV deficiency, nuclear type 22 (OMIM:619355, 2/2)
- COX18 (cytochrome c oxidase assembly factor COX18): mitochondrial complex IV deficiency nuclear type 25 (OMIM:621487, 1/1)
- COX6A2 (cytochrome c oxidase subunit 6A2): mitochondrial complex IV deficiency, nuclear type 18 (OMIM:619062, 1/1)
- DLD (dihydrolipoamide dehydrogenase): pyruvate dehydrogenase E3 deficiency (OMIM:246900, 1/1)
- FOXRED1 (FAD dependent oxidoreductase domain containing 1): Isolated complex I deficiency (ORPHA:2609, very frequent)
- KARS1 (lysyl-tRNA synthetase 1): leukoencephalopathy, progressive, infantile-onset, with or without deafness (OMIM:619147, 2/7)
- LDHA (lactate dehydrogenase A): glycogen storage disease due to lactate dehydrogenase M-subunit deficiency (OMIM:612933)
- LIPT2 (lipoyl(octanoyl) transferase 2): encephalopathy, neonatal severe, with lactic acidosis and brain abnormalities (OMIM:617668, 1/3)
- LONP1 (lon peptidase 1, mitochondrial): Pyruvate dehydrogenase E1-alpha deficiency (ORPHA:79243, frequent)
- MECP2 (methyl-CpG binding protein 2): Rett syndrome (ORPHA:778, occasional)
- MPC1 (mitochondrial pyruvate carrier 1): mitochondrial pyruvate carrier deficiency (OMIM:614741)
- MPV17 (mitochondrial inner membrane protein MPV17): mitochondrial DNA depletion syndrome 6 (hepatocerebral type) (OMIM:256810, 1/3)
- MT-ND1 (mitochondrially encoded NADH dehydrogenase 1): Isolated complex I deficiency (ORPHA:2609, very frequent)
- MT-ND2 (mitochondrially encoded NADH dehydrogenase 2): Isolated complex I deficiency (ORPHA:2609, very frequent)
- MT-ND3 (mitochondrially encoded NADH dehydrogenase 3): Isolated complex I deficiency (ORPHA:2609, very frequent)
- MT-TF (mitochondrially encoded tRNA phenylalanine): MERRF syndrome (OMIM:545000)
- MT-TH (mitochondrially encoded tRNA histidine): MERRF syndrome (OMIM:545000)
- MT-TI (mitochondrially encoded tRNA isoleucine): MERRF syndrome (OMIM:545000)
- MT-TK (mitochondrially encoded tRNA lysine): Mitochondrial DNA-related cardiomyopathy and hearing loss (ORPHA:1349, frequent); MERRF syndrome (OMIM:545000)
- MT-TL1 (mitochondrially encoded tRNA leucine 1 (UUA/G)): MERRF syndrome (OMIM:545000)
- MT-TP (mitochondrially encoded tRNA proline): MERRF syndrome (OMIM:545000)
- MT-TS1 (mitochondrially encoded tRNA serine 1 (UCN)): MERRF syndrome (OMIM:545000)
- MT-TS2 (mitochondrially encoded tRNA serine 2 (AGU/C)): MERRF syndrome (OMIM:545000)
- NDUFA1 (NADH:ubiquinone oxidoreductase subunit A1): Isolated complex I deficiency (ORPHA:2609, very frequent)
- NDUFA11 (NADH:ubiquinone oxidoreductase subunit A11): Isolated complex I deficiency (ORPHA:2609, very frequent)
- NDUFA6 (NADH:ubiquinone oxidoreductase subunit A6): Isolated complex I deficiency (ORPHA:2609, very frequent)
- NDUFA9 (NADH:ubiquinone oxidoreductase subunit A9): Isolated complex I deficiency (ORPHA:2609, very frequent)
- NDUFAF1 (NADH:ubiquinone oxidoreductase complex assembly factor 1): Isolated complex I deficiency (ORPHA:2609, very frequent)
- NDUFAF2 (NADH:ubiquinone oxidoreductase complex assembly factor 2): Isolated complex I deficiency (ORPHA:2609, very frequent)
- NDUFAF3 (NADH:ubiquinone oxidoreductase complex assembly factor 3): Isolated complex I deficiency (ORPHA:2609, very frequent)
- NDUFAF4 (NADH:ubiquinone oxidoreductase complex assembly factor 4): Isolated complex I deficiency (ORPHA:2609, very frequent)
- NDUFAF5 (NADH:ubiquinone oxidoreductase complex assembly factor 5): Isolated complex I deficiency (ORPHA:2609, very frequent)
- NDUFAF8 (NADH:ubiquinone oxidoreductase complex assembly factor 8): Isolated complex I deficiency (ORPHA:2609, very frequent)
- NDUFB10 (NADH:ubiquinone oxidoreductase subunit B10): Isolated complex I deficiency (ORPHA:2609, very frequent)
- NDUFB11 (NADH:ubiquinone oxidoreductase subunit B11): Isolated complex I deficiency (ORPHA:2609, very frequent)
- NDUFB3 (NADH:ubiquinone oxidoreductase subunit B3): Isolated complex I deficiency (ORPHA:2609, very frequent)
- NDUFB9 (NADH:ubiquinone oxidoreductase subunit B9): Isolated complex I deficiency (ORPHA:2609, very frequent)
- NDUFS1 (NADH:ubiquinone oxidoreductase core subunit S1): Isolated complex I deficiency (ORPHA:2609, very frequent)
- NDUFS2 (NADH:ubiquinone oxidoreductase core subunit S2): Isolated complex I deficiency (ORPHA:2609, very frequent)
- NDUFS3 (NADH:ubiquinone oxidoreductase core subunit S3): Isolated complex I deficiency (ORPHA:2609, very frequent)
- NDUFS4 (NADH:ubiquinone oxidoreductase subunit S4): Isolated complex I deficiency (ORPHA:2609, very frequent)
- NDUFS6 (NADH:ubiquinone oxidoreductase subunit S6): Isolated complex I deficiency (ORPHA:2609, very frequent)
- NDUFS7 (NADH:ubiquinone oxidoreductase core subunit S7): Isolated complex I deficiency (ORPHA:2609, very frequent)
- NDUFS8 (NADH:ubiquinone oxidoreductase core subunit S8): Isolated complex I deficiency (ORPHA:2609, very frequent); mitochondrial complex I deficiency, nuclear type 2 (OMIM:618222, 1/1)
- NDUFV1 (NADH:ubiquinone oxidoreductase core subunit V1): Isolated complex I deficiency (ORPHA:2609, very frequent); mitochondrial complex I deficiency, nuclear type 4 (OMIM:618225, 2/2)
- NDUFV2 (NADH:ubiquinone oxidoreductase core subunit V2): Isolated complex I deficiency (ORPHA:2609, very frequent)
- NUBPL (NUBP iron-sulfur cluster assembly factor, mitochondrial): Isolated complex I deficiency (ORPHA:2609, very frequent)
- PC (pyruvate carboxylase): pyruvate carboxylase deficiency disease (OMIM:266150)
- PDHA1 (pyruvate dehydrogenase E1 subunit alpha 1): Pyruvate dehydrogenase E1-alpha deficiency (ORPHA:79243, frequent); pyruvate dehydrogenase E1-alpha deficiency (OMIM:312170, 2/2)
- PDHX (pyruvate dehydrogenase complex component X): pyruvate dehydrogenase E3-binding protein deficiency (OMIM:245349)
- PITRM1 (pitrilysin metallopeptidase 1): spinocerebellar ataxia, autosomal recessive 30 (OMIM:619405, 1/4)
- PNPLA8 (patatin like domain 8, phospholipase A2): mitochondrial myopathy-lactic acidosis-deafness syndrome (OMIM:251950, 1/1)
- POLG (DNA polymerase gamma, catalytic subunit): Recessive mitochondrial ataxia syndrome (ORPHA:94125, frequent)
- SCO2 (synthesis of cytochrome C oxidase 2): cardioencephalomyopathy, fatal infantile, due to cytochrome c oxidase deficiency 1 (OMIM:604377, 1/3)
- SDHB (succinate dehydrogenase complex iron sulfur subunit B): mitochondrial complex 2 deficiency, nuclear type 4 (OMIM:619224, 1/1)
- SLC25A26 (solute carrier family 25 member 26): combined oxidative phosphorylation deficiency 28 (OMIM:616794, occasional)
- TIMMDC1 (translocase of inner mitochondrial membrane domain containing 1): Isolated complex I deficiency (ORPHA:2609, very frequent)
- TMEM126B (transmembrane protein 126B): Isolated complex I deficiency (ORPHA:2609, very frequent)
- TWNK (twinkle mtDNA helicase): Perrault syndrome 5 (OMIM:616138)
- UQCRC2 (ubiquinol-cytochrome c reductase core protein 2): mitochondrial complex III deficiency nuclear type 5 (OMIM:615160, 3/3)

Genes in whose patients this phenotype was looked for and not seen (4):
- ELFN1 (extracellular leucine rich repeat and fibronectin type III domain containing 1): Dursun-Ozgul neurodevelopmental syndrome (OMIM:621344, 0/1)
- LONP1 : CODAS syndrome (OMIM:600373, 0/1)
- PPFIA3 (PPFI scaffold protein A3): PPFIA3-related neurodevelopmental disorder (OMIM:621122, 0/1)
- NEUROG3 (neurogenin 3): congenital malabsorptive diarrhea 4 (OMIM:610370, 0/2)
